Set: ERH
Species: Homo sapiens
Database: Harmonizome dataset Pathway Commons Protein-Protein Interactions
Description: enhancer of rudimentary homolog (Drosophila).  (NCBI Entrez Gene Database, 2079)
Link: http://www.ncbi.nlm.nih.gov/gene/2079
Set type: interacting protein
Association: protein-protein associations from low-throughput or high-throughput protein-protein interaction data
Measurement: association by data aggregation

Genes (1049):
ACIN1, ACLY, ACP6, ACTA2, ACTB, ACTBL2, ACTC1, ACTG2, ADAR, AFDN, AGO1, AGO2, AGO3, AHCY, AHNAK, AIFM1, AIMP1, AIMP2, ALB, ALDH1B1, ALDH3A2, ALKBH5, ALPG, ALPP, ALYREF,
AMPD1, ANP32A, ANP32B, ANXA2, AP2A1, AP2A2, AP2B1, AP3B2, AP3D1, API5, APOBEC3B, APP, AQR, ARHGAP17, ARHGAP21, ARHGEF11, ARHGEF12, ARHGEF2, ARHGEF6, ARNT, ARPC5L, ARR3, ARRB1, ARRB2, ASB18,
ASB3, ASCC3, ASF1A, ASF1B, ATAD3A, ATG3, ATG4A, ATG4B, ATG7, ATP1A1, ATP5F1A, ATP5F1B, ATP5F1C, ATP5PB, ATXN2L, AUH, BAG4, BCAS2, BCLAF1, BCLAF3, BEND5, BIN3, BMI1, BOLA2, BSN,
BUB3, BUD23, BUD31, BYSL, C18orf32, C19orf53, C1QBP, CAD, CALM1, CAMK2D, CAMK2G, CAPN1, CAPRIN1, CAPZA1, CAPZA2, CAPZB, CASC3, CAVIN1, CCAR1, CCDC88C, CCDC9, CCT2, CCT4, CCT5, CCT6A,
CCT7, CCT8, CDC40, CDC42, CDC5L, CDK13, CDK2, CDK3, CDK4, CDK7, CELF1, CELF2, CENPF, CFAP410, CFL1, CHCHD1, CHCHD2, CHCHD3, CHCHD6, CHTOP, CHUK, CIRBP, CIZ1, CKAP4, CKAP5,
CKB, CLIC1, CLINT1, CLNS1A, CLTA, CLTB, CLTC, CLTCL1, CMAS, CMYA5, CNBP, COL17A1, COLGALT1, COPB1, COPRS, COPS6, COXFA4, CPNE1, CPSF1, CPSF2, CPSF3, CPSF6, CPSF7, CPT1A, CRNKL1,
CRYBG1, CSDE1, CSN2, CSNK1A1L, CSNK2A1, CSNK2A2, CSNK2B, CSTB, CSTF2, CSTF3, CTDP1, CTNNA1, CTNND1, CTPS1, CTTN, CUL5, CWC15, CWC22, CWF19L1, CYP2C8, DAP3, DARS1, DARS2, DAZAP1, DBN1,
DBR1, DCAF1, DCD, DDA1, DDX1, DDX17, DDX18, DDX20, DDX21, DDX39A, DDX39B, DDX3X, DDX3Y, DDX42, DDX46, DDX47, DDX5, DDX50, DDX54, DDX55, DDX6, DECR2, DENND3, DGAT2L7P, DGCR8,
DGKE, DGKZ, DHX15, DHX16, DHX30, DHX57, DHX8, DHX9, DIS3, DKC1, DLAT, DLD, DNAJA1, DNAJC10, DNAJC7, DNAJC9, DOCK7, DSP, DTYMK, DUS3L, DYNC1H1, DYNLL1, EED, EEF1A1, EEF1A1P5,
EEF1A2, EEF1E1, EEF1G, EEF2, EFTUD2, EHHADH, EIF1B, EIF2AK4, EIF2S1, EIF2S2, EIF3A, EIF3B, EIF3C, EIF3CL, EIF3D, EIF3E, EIF3F, EIF3G, EIF3H, EIF3I, EIF3K, EIF3L, EIF3M, EIF4A3, EIF4B,
EIF4EBP3, EIF4G1, EIF4H, EIF5A, EIF5A2, ELAVL1, EMG1, ENO2, EPB41L3, EPRS1, EWSR1, EXOSC2, EXOSC4, EXOSC5, EZH2, F8, FAF1, FAM151B, FANCE, FASN, FASTKD2, FBL, FGFBP1, FIP1L1, FLG2,
FLNA, FLNC, FLOT1, FMR1, FNTA, FOXK1, FOXK2, FUBP1, FUBP3, FUS, FXR1, FYCO1, FYTTD1, G3BP1, G3BP2, GABARAP, GABARAPL2, GAPDH, GART, GEMIN2, GEMIN4, GEMIN5, GEMIN6, GEMIN7, GEMIN8,
GFAP, GMDS, GMPS, GPC4, GRB2, GRWD1, GSN, GSTP1, GTF2B, GTF2I, GTF3C3, GTPBP10, GTPBP4, GVINP1, H1-1, H1-10, H1-2, H1-3, H1-4, H1-5, H2AC1, H2AC12, H2AC13, H2AC14, H2AC19,
H2AC20, H2AC21, H2AC25, H2AC4, H2AC6, H2AC7, H2AJ, H2AX, H2BC11, H2BC12, H2BC12L, H2BC13, H2BC14, H2BC15, H2BC17, H2BC18, H2BC21, H2BC26, H2BC3, H2BC5, H2BC7, H2BC9, H3-4, H4C6, HACD3,
HADHA, HADHB, HBA2, HDAC2, HDLBP, HMGB1, HMGB2, HMGB3, HNRNPA0, HNRNPA1, HNRNPA2B1, HNRNPA3, HNRNPAB, HNRNPC, HNRNPCL1, HNRNPD, HNRNPDL, HNRNPF, HNRNPH1, HNRNPH2, HNRNPH3, HNRNPK, HNRNPL, HNRNPLL, HNRNPM,
HNRNPR, HNRNPU, HNRNPUL1, HNRNPUL2, HRNR, HSD17B4, HSP90AA1, HSP90AB1, HSP90AB2P, HSPA1B, HSPA1L, HSPA4, HSPA4L, HSPA5, HSPA6, HSPA7, HSPA8, HSPA9, HSPB1, HSPH1, HTATSF1, IARS1, IFI16, IGF2BP1, IGF2BP2,
IGF2BP3, IGSF21, IK, ILF2, ILF3, ILK, INF2, IQCB1, IQGAP1, IQGAP2, IQSEC1, IRS4, ITCH, KARS1, KCNAB1, KCNAB2, KCTD12, KDM1A, KEAP1, KHDRBS1, KHSRP, KIF2A, KIFC1, KLHL12, KPNA2,
KPNB1, KRT1, KRT10, KRT13, KRT14, KRT16, KRT2, KRT24, KRT27, KRT5, KRT71, KRT75, KRT9, KYAT3, LAD1, LARP1, LARP1B, LARP4, LARP4B, LARS1, LBR, LDHA, LDHB, LEO1, LGALS3BP,
LIG3, LIMA1, LRP11, LRPPRC, LRRC47, LRRC59, LSM1, LSM11, LSM12, LSM14A, LSM2, LSM3, LSM4, LSM6, LSM7, LTV1, MAGOH, MAGOHB, MAMDC2, MAP1A, MAP1B, MAP1LC3A, MAP1S, MAP3K1, MAP3K14,
MAP3K7, MAP4, MAP7D1, MAPK1, MARK2, MARK3, MARS1, MAT2A, MATR3, MCCC2, MCM3, MCM5, MDH2, MED1, MED31, MGME1, MIF, MISP, MOB1A, MOGS, MOV10, MPG, MPO, MRM1, MRPL12,
MRPL17, MRPL18, MRPS11, MRPS14, MRPS18B, MRPS18C, MRPS2, MRPS22, MRPS23, MRPS27, MRPS28, MRPS31, MRPS34, MRPS35, MRPS9, MSH2, MSH6, MTAP, MTDH, MTHFD1, MTHFD1L, MTREX, MYBBP1A, MYCBP2, MYH10,
MYH9, MYL12A, MYL6, MYO1B, MYO1C, MYOCD, NAA10, NAA38, NAP1L1, NASP, NBPF8, NCOA5, NECTIN4, NEFH, NEK1, NFKB1, NIPSNAP1, NIPSNAP2, NISCH, NKRF, NKTR, NME1, NOA1, NOB1, NOLC1,
NONO, NOP10, NOP14, NOP16, NOP53, NOP56, NOP9, NOTCH1, NPM1, NQO2, NSMAF, NSRP1, NSUN2, NUCLEOLIN, NUDT16, NUDT21, NUP214, NUSAP1, NXF1, OAT, OBSL1, P4HB, PABPC1, PABPC3, PABPC4,
PABPN1, PAK5, PARP1, PAXIP1, PCBP1, PCBP2, PCID2, PCMT1, PCNA, PDCD6, PDCD6IP, PDE4D, PDIA6, PDXK, PECR, PEF1, PEG10, PFKFB3, PGAM5, PGGT1B, PHF3, PHGDH, PHKA2, PIK3C2A, PIK3CA,
PIK3CB, PIK3R1, PIK3R2, PIK3R3, PIN4, PKM, PKP3, PLEC, PLOD1, PLOD3, PLRG1, PNN, PNO1, POFUT2, POLD1, POLD2, POLD3, POLDIP2, POLDIP3, POLR1A, POLR1B, POLR1C, POLR1F, POLR2A, POLR2B,
POLR2C, POLR2E, POLR2H, POLR2I, POLR3A, POLRMT, POTEKP, PPA1, PPIA, PPIE, PPIL4, PPM1A, PPM1B, PPP1CA, PPP1CB, PPP1CC, PPP1R10, PPP1R12A, PPP2R1A, PRDX1, PRDX2, PRDX3, PRDX6, PRKAB1, PRKAR2A,
PRKCI, PRKDC, PRKRA, PRMT1, PRMT5, PRP4K, PRPF19, PRPF31, PRPF38B, PRPF39, PRPF4, PRPF6, PRPF8, PRRC2A, PRRC2C, PSMB5, PSPC1, PSPH, PTBP1, PTBP3, PTCD1, PTCD3, PUF60, PURA, PUS7,
PUS7L, PYM1, QARS, RAB11FIP5, RACK1, RALY, RAMAC, RANBP2, RANGAP1, RARS1, RARS2, RASAL3, RASSF1, RASSF5, RAVER1, RBBP6, RBM10, RBM12, RBM12B, RBM14, RBM15, RBM15B, RBM19, RBM22, RBM26,
RBM27, RBM3, RBM39, RBM42, RBM48, RBM8A, RBMX, RBMXL2, RCBTB1, RCC2, RECQL, RFC1, RFC2, RFC3, RFC4, RFC5, RNASEH1, RNF2, RNMT, RNPS1, RPA1, RPL10, RPL10A, RPL11, RPL12,
RPL13, RPL13A, RPL14, RPL15, RPL17, RPL18, RPL18A, RPL19, RPL21, RPL22, RPL23, RPL23A, RPL24, RPL26, RPL26L1, RPL27, RPL27A, RPL28, RPL29, RPL3, RPL30, RPL31, RPL32, RPL35, RPL35A,
RPL36, RPL36A, RPL37, RPL38, RPL4, RPL5, RPL6, RPL7, RPL7A, RPL8, RPLP0, RPLP1, RPLP2, RPN2, RPP38, RPS10, RPS11, RPS12, RPS13, RPS14, RPS15, RPS15A, RPS16, RPS17, RPS18,
RPS19, RPS2, RPS20, RPS21, RPS23, RPS24, RPS25, RPS26, RPS27, RPS27L, RPS28, RPS29, RPS3, RPS3A, RPS4X, RPS4Y2, RPS5, RPS6, RPS6KA5, RPS7, RPS8, RPS9, RPSA, RRP1, RRP12,
RSL1D1, RTCA, RTCB, RTRAF, RUVBL1, RUVBL2, S100A10, S100A8, S100A9, SAFB, SAFB2, SAG, SAMHD1, SAMM50, SAP18, SART1, SART3, SCAF1, SCAF11, SCYL2, SDC3, SDHA, SEC23A, SEC24B, SEC31B,
SEC61A1, SEPTIN2, SEPTIN9, SERBP1, SET, SETDB1, SF3A1, SF3A2, SF3A3, SF3B1, SF3B2, SF3B3, SF3B5, SFPQ, SGPL1, SH3GL2, SHMT2, SKIC3, SKIC8, SLC25A13, SLC25A3, SLC25A4, SLC25A5, SLC25A6, SLIRP,
SMAD6, SMARCAL1, SMARCC2, SMN2, SMURF2, SND1, SNRNP200, SNRNP40, SNRNP70, SNRPA, SNRPA1, SNRPB, SNRPB2, SNRPC, SNRPD1, SNRPD2, SNRPD3, SNRPE, SNRPF, SNRPG, SNW1, SON, SOX15, SPATS2L, SPECC1,
SPIN1, SPIN3, SPINDOC, SPTAN1, SPTBN1, SQSTM1, SREK1, SRP14, SRP9, SRPK2, SRPRB, SRPX, SRRM1, SRRM2, SRRT, SRSF1, SRSF10, SRSF11, SRSF12, SRSF2, SRSF3, SRSF4, SRSF5, SRSF6, SRSF7,
SRSF8, SRSF9, SSB, SSBP1, SSR4, STAT1, STAU1, STK3, STK38, STK4, STRAP, STRBP, SUB1, SUPT4H1, SUPT5H, SUZ12, SYMPK, SYNCRIP, SYNE1, TAB1, TAF15, TARDBP, TASOR2, TCEAL1, TCOF1,
TCP1, TECR, TERF2, TFAM, TFB2M, TFG, THOC6, THRAP3, TIA1, TIAL1, TICAM2, TIMM50, TLE1, TMED1, TMED10, TMED2, TMED7, TMED9, TMEM160, TMOD3, TMPO, TNRC6B, TOE1, TOX4, TP53,
TPR, TRA2A, TRA2B, TRAF6, TRAP1, TRIM11, TRIM21, TRIM25, TRIM28, TRIM29, TRIM41, TRMT112, TRMT2A, TRMT6, TRMT61A, TRMT61B, TRPV4, TSLIG3A, TSLIG3B, TSN, TSR1, TUBA1A, TUBA1B, TUBA1C, TUBA3C,
TUBA4A, TUBA8, TUBB, TUBB1, TUBB2A, TUBB3, TUBB4A, TUBB4B, TUFM, TXN, U2AF1, U2AF2, U2SURP, UBA52, UBAP2L, UBB, UBC, UBE2L3, UBE2O, UBL4A, UBR4, UBR5, UHRF1, UNC119, UPF1,
USP10, USP11, USP34, USP39, USP7, USP9X, VCP, VIM, VPS35, WDR26, WDR5, WDR6, WDR77, WEE1, WWP1, WWP2, XAB2, XRCC1, XRCC5, XRCC6, XRN2, YAE1, YARS2, YBEY, YBX1,
YBX3, YLPM1, YTHDC1, YTHDF2, YTHDF3, YWHAB, YWHAE, YWHAG, YWHAH, YWHAQ, YWHAZ, ZC3H11A, ZC3H13, ZC3H14, ZC3H15, ZC3H4, ZC3HAV1, ZCCHC3, ZCCHC8, ZFP91, ZNF326, ZNF638, ZNF787, ZRANB2
